Organism: Homo sapiens
Source: Harmonizome dataset GeneRIF Biological Term Annotations
Set type: biological term
Association: gene-biological term associations from literature-supported statements describing functions of genes
Measurement: association by literature curation

Genes (124):
TP53, CCL20, TFF3, S100B, MMP8, CGB3, CAMP, SNRPN, SFTPA2, HMGA2, NANOG, ANG, SELL, CPB2, TIMP2, IL15, DEFB103B, KIT, EGFR, INHBA, TTR, AGER, ANPEP, WNT1, ADA,
MMP2, CXCL5, ICAM1, ANGPT2, SCGB3A2, COL2A1, EDN1, PTX3, KCNQ1OT1, HRH1, HMGB1, NPPB, SERPINB2, TLR2, TLR4, RBP4, REST, DEFB4A, INSL3, FASLG, PDCD1, BMP15, RETN, LEP, IGFBP1,
ADIPOQ, FAS, DAZL, KDR, S100A7, CXCL8, CASP1, TNFRSF1B, IGF2, VCAM1, VEGFA, POU5F1, TTPA, TGFB1, TP63, IL16, UCN, PGF, IGF1, SLC5A5, INHA, IL6, TNF, HSPA1A, LAIR1,
SELP, EGF, NODAL, CD200, PDX1, MIR125A, TLR6, TGM2, IL1RN, TLR1, IGFBP3, CTNNB1, CX3CL1, CFTR, AQP1, GDF15, B2M, SFTPB, IDO1, CD274, NAMPT, IL10, SLPI, HLA-G, ENG,
H19, CDKN2D, TREM1, IL1B, HRH2, AQP8, SELE, IL33R, CXCL6, PTGS2, IL18, DIO3, AQP3, FLT1, PROC, EPO, SFTPA1, AQP9, CXCL12, LBP, SOX2, ANXA5, TNFRSF1A, MTOR

Gene list: amniotic
